Organism: Homo sapiens
Source: miEAA, HMDD precursor

microRNAs (1):
hsa-mir-150

microRNA set: Spondylarthritis
